# positive regulation of ferroptosis

Organism: Homo sapiens
Source: Gene Ontology annotations
Aspect: biological process
Evidence codes: IBA biological aspect of ancestor; IDA direct assay; IEA electronic annotation; IMP mutant phenotype

Any process that activates or increases the frequency, rate or extent of ferroptosis.

Genes annotated directly (11):
- SMURF2 (SMAD specific E3 ubiquitin protein ligase 2): involved in, IDA PMID:38016474
- ACSL4 (acyl-CoA synthetase long chain family member 4): involved in, IDA PMID:27842070; IDA PMID:35027735; IDA PMID:38720107
- HSPA8 (heat shock protein family A (Hsp70) member 8): involved in, IDA PMID:40281343
- LAMP2 (lysosome associated membrane protein 2): involved in, IDA PMID:40281343; IEA
- HDAC3 (histone deacetylase 3): involved in, IMP PMID:39881208
- KCTD10 (potassium channel tetramerization domain containing 10): involved in, IDA PMID:30404837
- DHCR7 (7-dehydrocholesterol reductase): involved in, IMP PMID:38297129; IMP PMID:38297130
- LGALS13 (galectin 13): involved in, IDA PMID:40246981
- PCK2 (phosphoenolpyruvate carboxykinase 2, mitochondrial): involved in, IDA PMID:38720107
- TMEM164 (transmembrane protein 164): involved in, IDA PMID:35947500; IBA
- PRKCB (protein kinase C beta): involved in, IDA PMID:35027735

Identifier: GO:0160020
Parent terms: is a positive regulation of programmed cell death; is a regulation of ferroptosis
Regulates: positively regulates ferroptosis
